# RNA transport

Organism: Drosophila melanogaster
Source: Gene Ontology annotations
Aspect: biological process
Evidence codes: IMP mutant phenotype

The directed movement of RNA, ribonucleic acids, into, out of or within a cell, or between cells, by means of some agent such as a transporter or pore.

Genes annotated directly (2):
- BicD (Bicaudal D): involved in, IMP PMID:17442699
- Dhc64C (Dynein heavy chain 64C): involved in, IMP PMID:17442699

Further genes annotated to more specific terms (71):
Nup188, Nup75, Nup93-2, alphaTub67C, xmas, Nup93-1, Nup62, tex, e(y)2b, mbo, Dbp80, Ntf-2, Hel25E, Cbp20, DCTN2-p50, Ntf-2r, Nup160, thoc5, egl, DCTN1-p150, ncd, SF2, Nup154, Moe, Dlic,
Cbp80, tho2, PCID2, thoc7, Nup214, CG7907, CG9915, dsx-c73A, Rae1, Gle1, Nup358, e(y)2, Ref1, Ranbp21, Snup, CG8149, Nxf3, Slbp, sbr, mRpL18, CG43711, Tom20, CG6961, Ref2, sqd,
CG18259, Phax, CG12782, Nup98-96, nxf2, Ran, Hpr1, Nup133, Sgf11, Nup153, Nup107, CG1421, Nxt1, thoc6, CG14712, Arc1, Fmr1, Mgtor, tomboy20, Ran-like, Sem1

Identifier: GO:0050658
Parent terms: is a nucleic acid transport; is a establishment of RNA localization
Child terms with annotated genes: RNA import into nucleus (1); RNA export from nucleus (55); RNA import into mitochondrion (3); mRNA transport (55); rRNA transport (1); snRNA transport (2); tRNA transport (2)
